Relations of Homo sapiens P2RY10 in curated interaction databases, through Pathway Commons

P2RY10 interacts with ABHD18 (BioGRID) [PMID 33961781]; ACAD10 (BioGRID) [PMID 33961781]; ACTA2 (BioGRID) [PMID 33961781]; ACY1 (BioGRID) [PMID 33961781]; AFG2A (BioGRID) [PMID 33961781]; ARFGEF3 (BioGRID) [PMID 33961781]; ARHGEF40 (BioGRID) [PMID 33961781]; ATL2 (BioGRID) [PMID 33961781]; ATM (BioGRID) [PMID 33961781]; ATP13A3 (BioGRID) [PMID 33961781]; ATP2B4 (BioGRID) [PMID 33961781]; ATP6V1H (BioGRID) [PMID 33961781]; BDH1 (BioGRID) [PMID 33961781]; BRAT1 (BioGRID) [PMID 33961781]; CAMK1 (BioGRID) [PMID 33961781]; CAND2 (BioGRID) [PMID 33961781]; CAV1 (BioGRID) [PMID 33961781]; CIP2A (BioGRID) [PMID 33961781]; CLTCL1 (BioGRID) [PMID 33961781]; COG3 (BioGRID) [PMID 33961781]; COG8 (BioGRID) [PMID 33961781]; COQ8B (BioGRID) [PMID 33961781]; CXCR4 (BioGRID) [PMID 33961781]; DDX20 (BioGRID) [PMID 33961781]; DNAAF5 (BioGRID) [PMID 33961781].
P2RY10 interacts with DYM (BioGRID) [PMID 33961781]; EARS2 (BioGRID) [PMID 33961781]; ECPAS (BioGRID) [PMID 33961781]; EDEM3 (BioGRID) [PMID 33961781]; EVI5L (BioGRID) [PMID 33961781]; EXOC2 (BioGRID) [PMID 33961781]; EXOC6 (BioGRID) [PMID 33961781]; FANCA (BioGRID) [PMID 33961781]; FANCD2 (BioGRID) [PMID 33961781]; FASTKD1 (BioGRID) [PMID 33961781]; FASTKD3 (BioGRID) [PMID 33961781]; FIRRM (BioGRID) [PMID 33961781]; GBF1 (BioGRID) [PMID 33961781]; GEMIN4 (BioGRID) [PMID 33961781]; GLMN (BioGRID) [PMID 33961781]; GPR50 (BioGRID) [PMID 33961781]; GTPBP3 (BioGRID) [PMID 33961781]; GUF1 (BioGRID) [PMID 33961781]; HACD2 (BioGRID) [PMID 33961781]; HAUS7 (BioGRID) [PMID 33961781]; HEATR1 (BioGRID) [PMID 33961781]; HOOK2 (BioGRID) [PMID 33961781]; HSD17B7 (BioGRID) [PMID 33961781]; INTS1 (BioGRID) [PMID 33961781]; INTS2 (BioGRID) [PMID 33961781].
P2RY10 interacts with IPO13 (BioGRID) [PMID 33961781]; ITPK1 (BioGRID) [PMID 33961781]; JAK1 (BioGRID) [PMID 33961781]; LMBRD2 (BioGRID) [PMID 33961781]; LTN1 (BioGRID) [PMID 33961781]; MAP2K2 (BioGRID) [PMID 33961781]; MON2 (BioGRID) [PMID 33961781]; MPI (BioGRID) [PMID 33961781]; MSTO1 (BioGRID) [PMID 33961781]; MTX1 (BioGRID) [PMID 33961781]; MZT2B (BioGRID) [PMID 33961781]; NARS2 (BioGRID) [PMID 33961781]; NAT14 (BioGRID) [PMID 33961781]; NAV1 (BioGRID) [PMID 33961781]; NDUFB3 (BioGRID) [PMID 33961781]; NLRX1 (BioGRID) [PMID 33961781]; NOCT (BioGRID) [PMID 33961781]; NR2F2 (BioGRID) [PMID 33961781]; NSUN3 (BioGRID) [PMID 33961781]; OPA1 (BioGRID) [PMID 33961781]; PDXDC1 (BioGRID) [PMID 33961781]; PI4KA (BioGRID) [PMID 33961781]; PIK3CB (BioGRID) [PMID 33961781]; PLEKHG4 (BioGRID) [PMID 33961781]; POLG (BioGRID) [PMID 33961781].
P2RY10 interacts with POTEF (BioGRID) [PMID 33961781]; PPP6R1 (BioGRID) [PMID 33961781]; PRKDC (BioGRID) [PMID 33961781]; RARS2 (BioGRID) [PMID 33961781]; RIF1 (BioGRID) [PMID 33961781]; RINT1 (BioGRID) [PMID 33961781]; SIMC1 (BioGRID) [PMID 33961781]; SLC35F6 (BioGRID) [PMID 33961781]; SLC39A10 (BioGRID) [PMID 33961781]; SLC39A6 (BioGRID) [PMID 33961781]; SPPL3 (BioGRID) [PMID 33961781]; TBRG4 (BioGRID) [PMID 33961781]; TELO2 (BioGRID) [PMID 33961781]; THADA (BioGRID) [PMID 33961781]; TNPO2 (BioGRID) [PMID 33961781]; TNPO3 (BioGRID) [PMID 33961781]; TTC38 (BioGRID) [PMID 33961781]; TTI1 (BioGRID) [PMID 33961781]; TTK (BioGRID) [PMID 33961781]; TUBA1C (BioGRID) [PMID 33961781]; TUBA4A (BioGRID) [PMID 33961781]; TUBB3 (BioGRID) [PMID 33961781]; TUBB8 (BioGRID) [PMID 33961781]; TUBE1 (BioGRID) [PMID 33961781]; TUBGCP2 (BioGRID) [PMID 33961781].
P2RY10 interacts with TUBGCP4 (BioGRID) [PMID 33961781]; WDFY3 (BioGRID) [PMID 33961781]; XPO1 (BioGRID) [PMID 33961781]; XPO6 (BioGRID) [PMID 33961781]; ZW10 (BioGRID) [PMID 33961781].